Gene set: muscle
Species: Homo sapiens
Database: Harmonizome dataset Phosphosite Textmining Biological Term Annotations
Description: A body tissue consisting of long cells that contract when stimulated and produce motion. (BRENDA Tissue and Enzyme Source Ontology, BTO_0000887)
Set type: biological term
Association: protein-biological term associations by occurrence of biological term in abstracts of publications describing phosphosite on protein
Measurement: association by text-mining

Genes (380):
STXBP4, UBTF, PSMC5, TFAP2A, SMTNL1, EIF2S1, MAP3K7, ARHGEF1, RPS6KA1, AKT3, STAT5B, KCNJ8, TNNI3, CPT1A, FABP3, PPP1R14A, MARCKS, PPARA, HAS2, MEF2D, H3-3B, MYOG, ARHGAP5, LEPR, KCNK2,
ABCC9, SLN, KCNK3, SIK1, AGTR1, PDGFRB, MYOM2, VCL, PRKCE, AK7, NES, PHB2, MYL12B, FLNC, DPYSL2, DPYSL3, NPPA, SRSF5, CACNA1C, MEF2A, PLA2G4A, EXOC4, STXBP3, SAMSN1, NGEF,
H3C1, ATF1, APP, PRKCZ, YWHAB, CCDC80, TBC1D1, SCN5A, GTF2IRD1, RUNX2, PEA15, MBP, CCND3, YAP1, CNN3, SVIL, KCNJ11, CAMK2B, MYOZ2, CAMK1, PITX2, EDC3, SH2B2, MYLK, BCKDHA,
ALDOB, EIF4G1, DIAPH3, GSK3B, CCND1, MYBPC3, SMARCD3, ERBB2, CELF1, GIT1, MYOCD, TSC2, RCSD1, TRPC5, MAPK14, H2AX, GJA1, PTK2B, TRIO, CREB1, RPS6KB1, SLC2A4, GNG12, ARHGAP35, EGFR,
LNPEP, DAG1, PRKCB, HCN2, CRYAB, PDPK1, TBC1D4, MAP2K5, AKT1S1, AKT1, HSPB1, PPP1R2, PFKL, KHSRP, ADAM12, PRKAB2, GFPT1, MYF6, KCNMA1, FXR1, RHOT1, HCN4, MET, INSR, PTPN1,
CRIP2, JPH2, PFKFB1, RPTOR, MSN, FXYD1, SNTA1, TARDBP, CHRNB1, PHKB, CEBPB, MAP2K2, SP1, HDAC9, CAV1, PRKCD, PPP1R14B, STAT6, NFATC4, MTOR, MAPK8, GYS1, FHOD1, MAP2K1, BMAL1,
KCNJ2, MAPKAPK2, CDKN1B, EZR, APPL1, RHOT2, EEF2K, ID2, PAX3, PYGB, IRF2BP2, CKM, CDKN1A, SMAD1, PTK2, STIM1, PPP2CA, STAT3, ANXA2, SIRPA, TEAD1, CAMK2G, RGS2, CUL5, KCNE2,
SUDS3, PLD1, ATM, GYS2, EIF4E, TP53, FOXO1, MYOM1, TRPC6, FMR1, NFKBIA, ATP5F1B, CORO1B, MAPK3, PAK1, MFN2, AFAP1, CRTC2, IRS2, AKT2, MAPK1, TAGLN2, MYH9, PPP1R3A, SHC1,
TAGLN, RB1, ROCK2, JAK2, FGFR4, RYR2, GNE, CAMK2D, FOXO3, RGCC, PRKCI, MYLK2, CBL, MEF2C, GSK3A, HSPB8, HDAC5, CNN1, CLCN3, TCAP, PPARG, SSH1, PDE4B, NDRG2, CDK2,
SCN4A, RUNX1, PPP3CA, PFKFB3, PDHA1, IKBKB, CLCN1, PIK3R1, ESR1, EP300, HNF1A, IRS1, STAT1, SORBS3, ACACA, RCAN1, SDC4, RDX, SMAD3, CLASP2, RAF1, YY1, SGK1, FOSL2, CDK16,
CDC7, PPARGC1A, PRKCA, CDK1, RPS6KA2, PLCG1, MAPKAPK3, GABPA, STAT5A, PLEC, ACE, G6PD, CDKN1C, NOS1, PPP1R3F, PDE5A, NOL3, PYGM, LPIN1, RGS4, NEU3, TEAD4, CBLB, CELF2, GAP43,
CACNA1D, MYL2, GRK2, PEBP1, CFL1, PRKG2, RAG2, GUCY1B1, PDE4A, CHRND, HSF1, VIM, MYF5, PKN1, HSPB6, PPP1R1A, CASQ2, TBXA2R, SRF, ABL1, SRC, MAPT, RELA, CASQ1, STMN1,
ACACB, BCL2L12, DOK7, ITGB3, PPP1R1B, MYOD1, MUSK, MKLN1, PXN, PPP1R12B, MYBPC1, TCF3, PPP1R14C, HDAC4, PRKAB1, F9, PRKD1, DMTN, UTRN, DCBLD2, IGF1R, HDGF, NCKIPSD, ATP2A2, BTG1,
TTN, ITPR2, SLC9A1, LIPE, EZH2, CEACAM1, SPHK1, BCAR1, HDAC2, ITGB1, TPM1, RYR1, GOLGA2, AP2B1, CTNNB1, CDK5, ANKRD2, EIF4EBP1, EIF2B5, GJC1, CTTN, EMD, NOS3, PLCB3, RPS6,
PPP1R12A, DAPK3, KCNE3, PRKCQ, MYL9, KCND3, VASP, ALDOC, CHUK, ADAM17, PLN, SLC2A1, KLF4, PIKFYVE, PRKAA1, EEF2, CHEK2, RHOA, DTNB, ALDOA, STK11, SPRY2, SMAD2, CALD1, TNNT2,
PRKAA2, CSF3R, CAMK2A, PRKG1, GATA4
